Organism: Mus musculus
Source: TransmiR v3, ChIP-seq

Level 1: binding at a predicted promoter (2):
- mmu-mir-101c
- mmu-mir-6236

Transcription factor: Dlx3 (distal-less homeobox 3)
